Organism: Homo sapiens
Source: Harmonizome dataset HMDB Metabolites of Enzymes
Set type: metabolite
Association: protein-metabolite associations by manual literature curation
Measurement: association by literature curation

Genes (34):
PNPLA3 LIPC DGAT2 APOC3 MOGAT1 CD36 DGAT1 LIPE PNPLA4 APOE MOGAT3 APOA5 PLB1 APOA4 CPT2 CES1 APOA1 PNLIP MTTP LIPA P4HB LIPG PNLIPRP2 MGLL CETP
CPT1B APOB LPL LIPF SLC27A1 CPT1A PNLIPRP1 MOGAT2 CEL

Gene list: TG(20:3(5Z,8Z,11Z)/22:2(13Z,16Z)/22:5(4Z,7Z,10Z,13Z,16Z))
Link: http://www.hmdb.ca/metabolites/HMDB51239
